Gene set: Integrated Cancer pathway(Homo sapiens)
Species: Homo sapiens
Database: Harmonizome dataset WikiPathways Pathways 2014
Link: http://www.wikipathways.org/instance/WP1971_r82939
Set type: pathway

Genes (35):
- CHEK2 (checkpoint kinase 2)
- MMP1 (matrix metallopeptidase 1)
- RAD50 (RAD50 double strand break repair protein)
- E2F1 (E2F transcription factor 1)
- BARD1 (BRCA1 associated RING domain 1)
- CASP3 (caspase 3)
- STAT1 (signal transducer and activator of transcription 1)
- PTEN (phosphatase and tensin homolog)
- MDM2 (MDM2 proto-oncogene)
- CASP9 (caspase 9)
- SMAD2 (SMAD family member 2)
- MSH2 (mutS homolog 2)
- BRCA1 (BRCA1 DNA repair associated)
- SMAD3 (SMAD family member 3)
- CDC25B (cell division cycle 25B)
- RB1 (RB transcriptional corepressor 1)
- MSH6 (mutS homolog 6)
- TP53 (tumor protein p53)
- CDC25A (cell division cycle 25A)
- CASP8 (caspase 8)
- PLK1 (polo like kinase 1)
- CDK2 (cyclin dependent kinase 2)
- MRE11 (MRE11 double strand break repair nuclease)
- BAD (BCL2 associated agonist of cell death)
- BAX (BCL2 associated X, apoptosis regulator)
- CDK1 (cyclin dependent kinase 1)
- BCL2 (BCL2 apoptosis regulator)
- AKT1 (AKT serine/threonine kinase 1)
- CHEK1 (checkpoint kinase 1)
- NOXA1 (NADPH oxidase activator 1)
- JAK1 (Janus kinase 1)
- CDK4 (cyclin dependent kinase 4)
- BLM (BLM RecQ like helicase)
- ATM (ATM serine/threonine kinase)
- ATR (ATR checkpoint kinase)
